histone modification (GO:0016570)
Caenorhabditis elegans, WormEnrichr library GO Biological Process GeneRIF

Set type: genes linked to the term through PubMed papers that mention both

Genes (41):
nos-2, his-71, nmad-1, fic-1, hpl-2, sir-2.4, set-2, ire-1, rbr-2, nurf-1, hda-1, daf-16, prmt-5, sumv-1, him-17, jmjd-5, mys-1, wsp-1, nphp-2, damt-1, rad-51, ego-1, rpb-2, xnd-1, mys-2,
dpy-21, htz-1, rtel-1, hpl-1, his-3, lsd-1, hcf-1, rfs-1, morc-1, htas-1, nos-1, ceh-22, sig-7, arl-13, his-72, helq-1
